GO term: 3-hydroxyacyl-CoA dehydratase activity
Species: Rattus norvegicus
Database: Gene Ontology annotations
Description: Catalysis of the reaction: a 3-hydroxy-fatty acyl-CoA = a (2E)-enoyl-CoA + H2O.
Identifier: GO:0018812
Parent terms: is a enoyl-CoA hydratase activity
Child terms with annotated genes: (2E)-enoyl-CoA hydratase activity (5); (2E)-butenoyl-CoA hydratase activity (2)
Aspect: molecular function
Evidence codes: IBA biological aspect of ancestor; IDA direct assay; IEA electronic annotation; ISO sequence orthology; ISS sequence or structural similarity

Genes annotated directly (8):
- Echs1 (enoyl-CoA hydratase, short chain 1): enables, IEA
- Ehhadh (enoyl-CoA hydratase and 3-hydroxyacyl CoA dehydrogenase): enables, IEA; ISO
- Hacd1 (3-hydroxyacyl-CoA dehydratase 1): enables, ISO
- Hacd2 (3-hydroxyacyl-CoA dehydratase 2): enables, ISO
- Hacd3 (3-hydroxyacyl-CoA dehydratase 3): enables, IBA
- Hadha (hydroxyacyl-CoA dehydrogenase trifunctional multienzyme complex subunit alpha): enables, IDA PMID:1730633; ISS; IEA; ISO
- Hsd17b4 (hydroxysteroid (17-beta) dehydrogenase 4): enables, IDA PMID:8902630; IEA; ISO
- Rpp14 (ribonuclease P/MRP subunit p14): enables, IEA

Further genes annotated to more specific terms (2):
- Cdyl (chromodomain Y-like)
- Hacd4 (3-hydroxyacyl-CoA dehydratase 4)
